Gene list: activation of protein kinase activity
Species: Homo sapiens
Database: Harmonizome dataset GO Biological Process Annotations 2025
Description: Any process that initiates the activity of an inactive protein kinase. (Gene Ontology, GO_0032147)
Link: http://amigo.geneontology.org/amigo/term/GO:0032147
Set type: biological process
Association: gene-biological process associations from curated gene annotations
Measurement: association by literature curation

Genes (50):
- ABL1 (ABL proto-oncogene 1, non-receptor tyrosine kinase)
- ADCY8 (adenylate cyclase 8)
- ADRA2A (adrenoceptor alpha 2A)
- ADRA2B (adrenoceptor alpha 2B)
- ADRA2C (adrenoceptor alpha 2C)
- ADRB2 (adrenoceptor beta 2)
- ANGPT1 (angiopoietin 1)
- CALCA (calcitonin related polypeptide alpha)
- CARD10 (caspase recruitment domain family member 10)
- CARD14 (caspase recruitment domain family member 14)
- CCDC88A (coiled-coil and HOOK domain protein 88A)
- CHI3L1 (chitinase 3 like 1)
- CHRNA3 (cholinergic receptor nicotinic alpha 3 subunit)
- CLSPN (claspin)
- COPS8 (COP9 signalosome subunit 8)
- DYNAP (dynactin associated protein)
- ECT2 (epithelial cell transforming 2)
- FBN1 (fibrillin 1)
- FGF1 (fibroblast growth factor 1)
- GAS6 (growth arrest specific 6)
- IGF1 (insulin like growth factor 1)
- INS (insulin)
- ITGB1BP1 (integrin subunit beta 1 binding protein 1)
- JAK2 (Janus kinase 2)
- KIF14 (kinesin family member 14)
- LEP (leptin)
- MT3 (metallothionein 3)
- NRG1 (neuregulin 1)
- PDPK1 (3-phosphoinositide dependent protein kinase 1)
- PIBF1 (progesterone immunomodulatory binding factor 1)
- PILRB (paired immunoglobin like type 2 receptor beta)
- PPIA (peptidylprolyl isomerase A)
- PRKCD (protein kinase C delta)
- PRLR (prolactin receptor)
- PTK2B (protein tyrosine kinase 2 beta)
- RIPK3 (receptor interacting serine/threonine kinase 3)
- STK11 (serine/threonine kinase 11)
- STRADA (STE20 related adaptor alpha)
- STRADB (STE20 related adaptor beta)
- TGFB2 (transforming growth factor beta 2)
- TLR3 (toll like receptor 3)
- TLR6 (toll like receptor 6)
- TNFRSF10A (TNF receptor superfamily member 10a)
- TNFRSF10B (TNF receptor superfamily member 10b)
- TNFSF15 (TNF superfamily member 15)
- TOM1L1 (target of myb1 like 1 membrane trafficking protein)
- TPX2 (TPX2 microtubule nucleation factor)
- TRAF6 (TNF receptor associated factor 6)
- WNT5A (Wnt family member 5A)
- ZFP91 (ZFP91 zinc finger protein, atypical E3 ubiquitin ligase)
